# ZNF664 (zinc finger protein 664)

Organism: Homo sapiens
Source: TransmiR v3, ChIP-seq

Level 1: binding at a predicted promoter (15):
- hsa-mir-12136
- hsa-mir-1231
- hsa-mir-3150a
- hsa-mir-3935
- hsa-mir-4252
- hsa-mir-4487
- hsa-mir-4521
- hsa-mir-4648
- hsa-mir-4669
- hsa-mir-4746
- hsa-mir-4766
- hsa-mir-4794
- hsa-mir-5191
- hsa-mir-5696
- hsa-mir-592

Level 2: binding at a promoter supported by high-throughput data (2):
hsa-mir-6861 hsa-mir-4769
